Organism: Homo sapiens
Source: miEAA, miRBase Seed family mature

microRNAs (1):
hsa-miR-6781-5p

microRNA set: GGGCCGG
